# ZNF316 (zinc finger protein 316)

Organism: Homo sapiens
Source: ChEA3 tissue library, retina
Content: genes co-expressed with the factor in samples of this tissue

Co-expressed genes (300):
ATG4B, ZNF593, CDK9, LEMD2, CPSF1, RBM19, INTS11, MEN1, DPH2, GIGYF1, AUP1, ADCK2, ZBTB48, MUS81, FBXL6, MARK2, MAF1, DAGLB, WDR5, CPSF4, TRIM11, ZNF783, SMPD4, NELFE, STK25,
ENTR1, MAD2L2, PCK2, RAD9A, DDX31, CIZ1, SCRIB, NOL6, SACK1G, PLEKHM2, DHX37, PRPF19, OGFOD2, MARS1, RBCK1, VAV2, IGHMBP2, TOR1B, VARS1, ARPC4-TTLL3, SKIC2, BRPF1, AXIN1, NDOR1, PLXNA1,
WDR46, LRWD1, PTPRF, MED10, DHX34, ZNF282, BYSL, CC2D1B, GLI4, TRIB3, AP5Z1, AMDHD2, DGKZ, TAF6, C1orf159, UBQLN4, NOC2L, GCN1, GCC1, ZNF598, HYOU1, SIN3B, TSSK5P, INTS15, RNF123,
AGAP3, ANKS6, SMARCAL1, GTPBP2, FAM53C, SNAPC4, PAQR7, STK40, HMGXB3, SLC52A2, APEH, KLHL17, ABTB2, STAG3L1, BRD9, PDIA4, GRK2, CLDN15, MED22, UBXN1, STIP1, ZFP41, RCC2, INTS1, ZFTRAF1,
PIP5KL1, LBX2, TXLNA, CCHCR1, DBNL, GTF3C5, FAM24B, HSF1, ATG101, TRRAP, ZNF408, GANAB, PYCR1, RPS10, REXO4, MAST2, ACAD9, PRMT5, RGP1, DPH7, RCC1, SEC16A, SPOUT1, IMP4, EEF1G,
CFAP157, WASHC5, RACK1, SARS1, RP11-564D11.3, CBS, POMGNT1, BOP1, AMMECR1L, TYK2, RPS3, ADCK5, GS1-124K5.10, GFER, EIF3I, EPHA2, PIK3CD, NUTM2A, CCAR2, RER1, FBXW8, CTU2, PKN3, MTG1, LRRC14,
TRAPPC14, RHEBL1, EDC4, ZC3HC1, SH2B1, CPNE1, EEF2, KMT2B, HECTD3, IMPDH2, ATIC, MTHFD1L, E2F4, FLNB, MAEA, GARS1, TOP1MT, METTL27, CCDC86, AK2, GNB2, BEND3P3, PRRC2A, PLEKHG5, STRN4,
ENTPD6, CAMKK2, ZMIZ2, PXDC1, MAFG, MOB3C, MRPS15, GMIP, SLFNL1, YKT6, ZNF142, ARHGEF2, SPINDOC, RPL13, RFNG, WDR45, CEP72, ZNF496, STARD3, DXO, BCAR3, PCNX3, ZBTB17, RPL8, RPLP0,
UPP1, RPL7A, PRXL2B, GRK6, ALX3, SESN2, NOP2, RP11-438J1.1, FASTK, LARS2, INO80E, ELK1, EEF1D, CHMP1A, MAMDC4, RPL12P14, RP11-288H12.3, PHGDH, ERCC3, RPS6KA1, PRKRIP1, TEAD4, PABPC1L, ARF5, CLPTM1L,
SRRT, TMEM79, METTL1, CTNNA1, DNAJC11, GPAT4, NUTM2B, ANKRD11, ADPRS, STIMATE, TARS1, FLII, UBR4, NUP210, KLHDC4, PHYKPL, SMG5, STOML2, MROH6, KIF7, IARS1, INPP5E, SH3BP5L, CTPS1, RRP12,
ATXN2L, TIMCC, RPSA, COMMD5, RPS2, MTHFSD, WDR70, C1orf174, CAPN10, MYBBP1A, NR2C2AP, ARMC7, KIFC2, TENT4A, BRAT1, HGH1, SLC35A2, UTP4, PPP1CA, ESYT1, DNAAF5, THAP3, FAM229A, MVD, ASLP1,
ITPA, PROSER2, KDM4A, UBE2J2, IPO4, CCT5, CDC25B, CSNK1D, NOP16, CARS1, SP6, TPD52L2, LARS1, SLC8B1, LIME1, PGGHG, EIF3B, RP11-647O20.1, ASL, AARS1, SPR, SNX9, C1QL4, ADM2, TEPSIN
